# Tet1 (tet methylcytosine dioxygenase 1)

Organism: Mus musculus
Source: TransmiR v3, ChIP-seq

Level 1: binding at a predicted promoter (97):
mmu-let-7i mmu-mir-101c mmu-mir-1192 mmu-mir-12180 mmu-mir-12191 mmu-mir-12192 mmu-mir-12197 mmu-mir-12200 mmu-mir-12206 mmu-mir-124b mmu-mir-135b mmu-mir-138-2 mmu-mir-1902 mmu-mir-1905 mmu-mir-1930 mmu-mir-1931 mmu-mir-1945 mmu-mir-1956 mmu-mir-196b mmu-mir-1970b mmu-mir-1970c mmu-mir-204 mmu-mir-26a-2 mmu-mir-26b mmu-mir-2861
mmu-mir-3064 mmu-mir-3065 mmu-mir-3075 mmu-mir-3079 mmu-mir-3086 mmu-mir-3087 mmu-mir-33 mmu-mir-3572 mmu-mir-3960 mmu-mir-3971 mmu-mir-5098 mmu-mir-5104b mmu-mir-5106 mmu-mir-5119 mmu-mir-5124a mmu-mir-5125 mmu-mir-5131 mmu-mir-546 mmu-mir-5627 mmu-mir-615 mmu-mir-6236 mmu-mir-6369 mmu-mir-6391 mmu-mir-6546 mmu-mir-688
mmu-mir-6899 mmu-mir-6917 mmu-mir-6929 mmu-mir-6932 mmu-mir-6936 mmu-mir-6951 mmu-mir-6959 mmu-mir-6990 mmu-mir-6994 mmu-mir-6999 mmu-mir-7015 mmu-mir-7018 mmu-mir-7023 mmu-mir-7033 mmu-mir-7036a mmu-mir-7039 mmu-mir-7042 mmu-mir-706 mmu-mir-7063 mmu-mir-7068 mmu-mir-7070 mmu-mir-7073 mmu-mir-7075 mmu-mir-7089 mmu-mir-719
mmu-mir-7216 mmu-mir-7578 mmu-mir-762 mmu-mir-7654 mmu-mir-7655 mmu-mir-7657 mmu-mir-7658 mmu-mir-7675 mmu-mir-7687 mmu-mir-7a-1 mmu-mir-804 mmu-mir-8091 mmu-mir-8108 mmu-mir-8109 mmu-mir-8114 mmu-mir-8115 mmu-mir-873a mmu-mir-876 mmu-mir-9-2 mmu-mir-9-3 mmu-mir-9718 mmu-mir-9b-3

Level 2: binding at a promoter supported by high-throughput data (125):
mmu-let-7a-1, mmu-let-7d, mmu-let-7f-1, mmu-let-7g, mmu-mir-101b, mmu-mir-103-1, mmu-mir-103-2, mmu-mir-10b, mmu-mir-1191a, mmu-mir-128-1, mmu-mir-1291, mmu-mir-1306, mmu-mir-148a, mmu-mir-151, mmu-mir-15b, mmu-mir-16-2, mmu-mir-1843a, mmu-mir-186, mmu-mir-1893, mmu-mir-1927, mmu-mir-1929, mmu-mir-1933, mmu-mir-1938, mmu-mir-193a, mmu-mir-1943,
mmu-mir-1947, mmu-mir-1981, mmu-mir-1982, mmu-mir-199b, mmu-mir-207, mmu-mir-3058, mmu-mir-3061, mmu-mir-3067, mmu-mir-3068, mmu-mir-3076, mmu-mir-3084-2, mmu-mir-3099, mmu-mir-30c-1, mmu-mir-30e, mmu-mir-3108, mmu-mir-3154, mmu-mir-32, mmu-mir-324, mmu-mir-335, mmu-mir-340, mmu-mir-3473g, mmu-mir-350, mmu-mir-3535, mmu-mir-3618, mmu-mir-378a,
mmu-mir-491, mmu-mir-5113, mmu-mir-5123, mmu-mir-5134, mmu-mir-5618, mmu-mir-6241, mmu-mir-6392, mmu-mir-6405, mmu-mir-6407, mmu-mir-664, mmu-mir-6898, mmu-mir-6900, mmu-mir-6904, mmu-mir-6910, mmu-mir-692-1, mmu-mir-6920, mmu-mir-6926, mmu-mir-693, mmu-mir-6935, mmu-mir-6947, mmu-mir-6948, mmu-mir-6955, mmu-mir-6956, mmu-mir-6958, mmu-mir-6964,
mmu-mir-6965, mmu-mir-6975, mmu-mir-6979, mmu-mir-6997, mmu-mir-6998, mmu-mir-7003, mmu-mir-7008, mmu-mir-7013, mmu-mir-7017, mmu-mir-7024, mmu-mir-7026, mmu-mir-7030, mmu-mir-7038, mmu-mir-704, mmu-mir-7041, mmu-mir-7045, mmu-mir-705, mmu-mir-7054, mmu-mir-7060, mmu-mir-7061, mmu-mir-7071, mmu-mir-7074, mmu-mir-7079, mmu-mir-7081, mmu-mir-709,
mmu-mir-7115, mmu-mir-7214, mmu-mir-7219, mmu-mir-7238, mmu-mir-744, mmu-mir-760, mmu-mir-763, mmu-mir-7647, mmu-mir-7650, mmu-mir-7652, mmu-mir-7666, mmu-mir-7669, mmu-mir-7670, mmu-mir-7672, mmu-mir-7674, mmu-mir-7677, mmu-mir-7682, mmu-mir-8092, mmu-mir-8094, mmu-mir-8097, mmu-mir-8100, mmu-mir-8102, mmu-mir-8107, mmu-mir-8112, mmu-mir-877
